Organism: Mus musculus (genes given as human orthologs)
Source: Harmonizome dataset MPO Gene-Phenotype Associations
Set type: phenotype
Association: gene-phenotype associations from phenotyping studies of knockout mice
Measurement: association by various assays depending on phenotype

Genes (57):
- ADGRV1 (adhesion G protein-coupled receptor V1)
- AP3D1 (adaptor related protein complex 3 subunit delta 1)
- APOE (apolipoprotein E)
- ARSA (arylsulfatase A)
- ATP2B2 (ATPase plasma membrane Ca2+ transporting 2)
- ATP8A2 (ATPase phospholipid transporting 8A2)
- CACNA1D (calcium voltage-gated channel subunit alpha1 D)
- CASP3 (caspase 3)
- CDH23 (cadherin related 23)
- CLIC5 (CLIC family member 5)
- ELMOD1 (ELMO domain containing 1)
- ESPN (espin)
- EYA1 (EYA transcriptional coactivator and phosphatase 1)
- FBXO2 (F-box protein 2)
- GABRA5 (gamma-aminobutyric acid type A receptor subunit alpha5)
- GABRB2 (gamma-aminobutyric acid type A receptor subunit beta2)
- GABRB3 (gamma-aminobutyric acid type A receptor subunit beta3)
- GFI1 (growth factor independent 1 transcriptional repressor)
- GPX1 (glutathione peroxidase 1)
- GRXCR1 (glutaredoxin and cysteine rich domain containing 1)
- IDUA (alpha-L-iduronidase)
- IGF1 (insulin like growth factor 1)
- KCNJ10 (potassium inwardly rectifying channel subfamily J member 10)
- KCNQ1 (potassium voltage-gated channel subfamily Q member 1)
- KIT (KIT proto-oncogene, receptor tyrosine kinase)
- LOC102723475 (potassium voltage-gated channel subfamily E regulatory subunit 1B)
- LOXHD1 (lipoxygenase homology PLAT domains 1)
- LRTOMT (leucine rich transmembrane and O-methyltransferase domain containing)
- MARVELD2 (MARVEL domain containing 2)
- MCOLN3 (mucolipin TRP cation channel 3)
- MPV17 (mitochondrial inner membrane protein MPV17)
- MYO6 (myosin VI)
- MYO7A (myosin VIIA)
- NDP (norrin cystine knot growth factor NDP)
- NFKB1 (nuclear factor kappa B subunit 1)
- NGFR (nerve growth factor receptor)
- PCDH15 (protocadherin related 15)
- PHEX (phosphate regulating endopeptidase X-linked)
- POLG (DNA polymerase gamma, catalytic subunit)
- POU4F3 (POU class 4 homeobox 3)
- RGN (regucalcin)
- S1PR2 (sphingosine-1-phosphate receptor 2)
- SCARB2 (scavenger receptor class B member 2)
- SLC12A6 (solute carrier family 12 member 6)
- SLC12A7 (solute carrier family 12 member 7)
- SLC17A8 (solute carrier family 17 member 8)
- SLC26A5 (solute carrier family 26 member 5)
- SLC4A7 (solute carrier family 4 member 7)
- SLC9A1 (solute carrier family 9 member A1)
- SOD1 (superoxide dismutase 1)
- SRRM4 (serine/arginine repetitive matrix 4)
- SYNJ2 (synaptojanin 2)
- TMC1 (transmembrane channel like 1)
- TMIE (transmembrane inner ear)
- TMPRSS3 (transmembrane serine protease 3)
- TUB (TUB bipartite transcription factor)
- USH1C (USH1 protein network component harmonin)

Gene list: cochlear ganglion degeneration
loss of neural cell bodies in the group of nerve cell bodies that conveys auditory sensation from the organ of Corti to the hindbrain (Mammalian Phenotype Ontology, MP_0002857)
Link: http://www.informatics.jax.org/searches/Phat.cgi?id=MP:0002857
